# TO175T

Organism: Homo sapiens
Source: Harmonizome dataset CCLE Cell Line Gene Mutation Profiles
Set type: cell line
Association: gene-cell line associations by mutation of gene in cell line
Measurement: gene mutation by hybrid capture sequencing

disease: lymphoma; Hodgkins disease (lymph node primary) (Cell Line Ontology, CLO_0009380)

Genes (68):
FLI1 PLK2 ZNF217 ALPK2 ABL2 RPS6KB1 KMT2C TTN THBS3 TMEM123 STK25 RAG1 MLF1 NR1H2 EPHA6 CACNB2 STK31 STRADA RHOH ADAM17 BCR AKAP9 PTCH2 FN1 ESR2
PIK3C2G ACACA NEK3 CDK11B ACVR2B IL21R TGS1 GUCY2C ITPR2 ITGB1 MAPK14 DDR2 PI4KA GRIA3 PRKCA HIP1 NCAM1 RAP1GDS1 PRKDC PAK5 ALPK1 RECQL4 NPR1 MAML3 PDGFRA
DACH1 VEGFC ADGRG4 AKAP12 MAP3K1 CD79B CLTCL1 ILK AAK1 KLK7 ARHGEF12 ETV1 COQ8A NFATC1 CHD1 PGR ADAM28 CXCL12
